GO term: arachidonate metabolite production involved in inflammatory response
Species: Rattus norvegicus
Database: Gene Ontology annotations
Description: The synthesis or release of products of arachidonic acid metabolism following a stimulus as part of an inflammatory response, resulting in an increase in their intracellular or extracellular levels.
Identifier: GO:0002538
Synonyms: arachidonic acid metabolite production involved in inflammatory response; production of arachidonic acid metabolites involved in inflammatory response
Parent terms: is a production of molecular mediator involved in inflammatory response
Child terms with annotated genes: prostaglandin production involved in inflammatory response (2); leukotriene production involved in inflammatory response (2)
Aspect: biological process
Evidence codes: IMP mutant phenotype

Genes annotated directly (1):
- Fads2 (fatty acid desaturase 2): involved in, IMP PMID:24284026

Further genes annotated to more specific terms (4):
- Alox5 (arachidonate 5-lipoxygenase)
- Alox5ap (arachidonate 5-lipoxygenase activating protein)
- Camp (cathelicidin antimicrobial peptide)
- Ephx2 (epoxide hydrolase 2)
